Transcription factor: IRR1 (cohesin subunit IRR1)
Species: Saccharomyces cerevisiae
Database: TFLink, small- and large-scale evidence

Targets (1):
- ECM15 (Ecm15p)
